Organism: Mus musculus
Source: miEAA, miRTarBase mature

microRNAs (3):
mmu-miR-15a-5p mmu-miR-30e-5p mmu-miR-703

microRNA set: Pitpnm2
